Adult-onset common variable immunodeficiency due to BAFF-receptor deficiency
Homo sapiens, Orphanet rare diseases and associated genes

Identifier: ORPHA:696925
Parent terms: is a Common variable immunodeficiency phenotype due to germinal monogenic mutation

Associated genes (1):
- TNFRSF13C (TNF receptor superfamily member 13C): disease-causing germline mutation(s), PMID:19666484
